Organism: Homo sapiens
Source: Rat Genome Database disease ontology annotations
Evidence codes: EXP inferred from experiment; IAGP association of genotype and phenotype; ISS sequence or structural similarity

Genes annotated directly (2):
- MFSD8 (major facilitator superfamily domain containing 8): IAGP from ClinVar; IAGP from ClinVar PMID:16199547; IAGP from ClinVar PMID:17564970; 10 more
- TPP1 (tripeptidyl peptidase 1): EXP from CTD; IAGP from ClinVar; IAGP from OMIM; 26 more

Disease: neuronal ceroid lipofuscinosis 2
A neuronal ceroid lipofuscinosis that is characterized by 'curvilinear' profile lipopigment pattern and has material basis in homozygous or compound heterozygous mutation in the TPP1 gene on chromosome 11p15.
Identifier: DOID:0110726
Synonyms: CLN2; Jansky-Bielschowsky disease; neuronal ceroid lipofuscinosis 2 variable age at onset; neuronal ceroid lipofuscinosis type 2
Parent terms: is a autosomal recessive disease; is a neuronal ceroid lipofuscinosis
